Organism: Saccharomyces cerevisiae S288C
Source: Alliance of Genome Resources disease annotations
Evidence codes: IEA electronic annotation

Associated genes (2):
- PDR16 (phosphatidylinositol transporter): implicated via orthology, IEA based on RLBP1 (Hsa)
- PDR17 (phosphatidylinositol transporter): implicated via orthology, IEA based on RLBP1 (Hsa)

Disease: fundus albipunctatus
A fundus dystrophy that is characterized by discrete uniform white dots over the entire fundus with greatest density in the midperiphery and no macular involvement.
Identifier: DOID:11105
Synonyms: pigmentary retinal dystrophy; RDH5-RELATED DISORDERS
Parent terms: is a retinal disease; is a fundus dystrophy
